Gene list: activating transcription factor binding (GO:0033613)
Species: Caenorhabditis elegans
Database: WormEnrichr library GO Molecular Function 2018
Set type: genes annotated to a Gene Ontology molecular function

Genes (9):
daf-16 ldb-1 lin-35 lin-39 mab-5 prmt-5 taf-12 taf-6.1 taf-6.2
